Organism: Homo sapiens
Source: Probes & Drugs

Targets (5):
- KMT2A (lysine methyltransferase 2A): biochemical pActivity 4.4
- RBBP9 (RB binding protein 9, serine hydrolase): covalent; biochemical pActivity 5.82; cellular pActivity 5.82
- FBXO3 (F-box protein 3): biochemical pActivity 6.1
- MEN1 (menin 1): biochemical pActivity 4.4
- ALDH1A1 (aldehyde dehydrogenase 1 family member A1): biochemical pActivity 6.05

Compound: PD139888
